microRNA set: calcium ion import (GO:0070509)
Species: Rattus norvegicus
Database: miEAA, GO Annotations indirect mature

microRNAs (1):
- rno-miR-1-3p
